# PD085282

Organism: Homo sapiens
Source: Probes & Drugs

Targets (4):
- HDAC1 (histone deacetylase 1): cellular pActivity 7.97
- HDAC2 (histone deacetylase 2): cellular pActivity 7.97
- HDAC6 (histone deacetylase 6): cellular pActivity 6.93
- HDAC8 (histone deacetylase 8): cellular pActivity 5.99
